Epithelial to Mesenchymal Transition Involved in Endocardial Cushion Formation (GO:0003198)
Homo sapiens, Enrichr library GO Biological Process 2026

Set type: genes annotated to a Gene Ontology biological process
Resource: http://www.geneontology.org/

Genes (9):
- SNAI1 (snail family transcriptional repressor 1)
- SNAI2 (snail family transcriptional repressor 2)
- HEY2 (hes related family bHLH transcription factor with YRPW motif 2)
- HEYL (hes related family bHLH transcription factor with YRPW motif like)
- NOTCH1 (notch receptor 1)
- FGF8 (fibroblast growth factor 8)
- BMP4 (bone morphogenetic protein 4)
- ENG (endoglin)
- RBPJ (recombination signal binding protein for immunoglobulin kappa J region)
